TG(22:1(13Z)/20:5(5Z,8Z,11Z,14Z,17Z)/20:4(8Z,11Z,14Z,17Z))
Homo sapiens, Harmonizome dataset HMDB Metabolites of Enzymes

Link: http://www.hmdb.ca/metabolites/HMDB51862
Set type: metabolite
Association: protein-metabolite associations by manual literature curation
Measurement: association by literature curation

Genes (34):
- CES1 (carboxylesterase 1)
- CD36 (CD36 molecule (CD36 blood group))
- PLB1 (phospholipase B1)
- APOE (apolipoprotein E)
- LIPG (lipase G, endothelial type)
- MTTP (microsomal triglyceride transfer protein)
- LIPE (lipase E, hormone sensitive type)
- PNPLA3 (patatin like domain 3, 1-acylglycerol-3-phosphate O-acyltransferase)
- P4HB (prolyl 4-hydroxylase subunit beta)
- LIPF (lipase F, gastric type)
- APOA5 (apolipoprotein A5)
- CPT1A (carnitine palmitoyltransferase 1A)
- CEL (carboxyl ester lipase)
- CPT2 (carnitine palmitoyltransferase 2)
- CPT1B (carnitine palmitoyltransferase 1B)
- PNLIP (pancreatic lipase)
- LIPA (lipase A, lysosomal acid type)
- LIPC (lipase C, hepatic type)
- CETP (cholesteryl ester transfer protein)
- SLC27A1 (solute carrier family 27 member 1)
- DGAT1 (diacylglycerol O-acyltransferase 1)
- PNLIPRP1 (pancreatic lipase related protein 1)
- APOB (apolipoprotein B)
- MGLL (monoglyceride lipase)
- LPL (lipoprotein lipase)
- PNPLA4 (patatin like domain 4, phospholipase and triacylglycerol lipase)
- MOGAT1 (monoacylglycerol O-acyltransferase 1)
- MOGAT3 (monoacylglycerol O-acyltransferase 3)
- PNLIPRP2 (pancreatic lipase related protein 2 (gene/pseudogene))
- DGAT2 (diacylglycerol O-acyltransferase 2)
- APOC3 (apolipoprotein C3)
- MOGAT2 (monoacylglycerol O-acyltransferase 2)
- APOA4 (apolipoprotein A4)
- APOA1 (apolipoprotein A1)
